# Viral_Cairo08_982genes

Organism: Homo sapiens
Source: GeneSigDB
Tissue: Viral
Study organism: Human
Platform: affy_U133A
Source paper: PMID 19061838, TableS71

Table S7.  List of 824 genes (982 probe sets) differentially expressed between rC1 and rC2 subclasses and sorted by expression fold change (p < 0.001  FDR < 0.02). Beta-catenin targets and Wnt-pathway related genes are marked in blue.

Genes (824):
GCN1, AARS1, GTF3C2, SUPT16H, PRKDC, UBE2V1, PUF60, NR2F6, NPM3, MCM6, AGPS, FNTA, TNS2, DARS1, TUT7, DNAJC4, BYSL, DNAJC7, SMC2, AFP, CD59, ILF3, RSL1D1, RPL23, ODF2,
PSME2, ADIPOR2, DDX42, PTP4A3, RPL6, NUP85, ARFGEF1, CTSO, PEBP1, WDR12, PIK3C2G, STOML2, ESF1, RRAS, SMAD3, ITGA8, KIAA0040, MEAK7, FMO4, HNRNPC, ADH6, UTP14A, USP24, RBP1, CPNE1,
HIC2, HDAC9, NAT10, NUP205, LTA4H, CYP2B6, HSPD1, CYP2C9, AURKB, RPS14, UBAP2, BFAR, MTMR11, TXNL4A, RPN2, RPS16, MAPRE1, POLD1, TFRC, NUSAP1, IL2RB, CCT3, DNMT3A, CEP57, SEC23IP,
GPX7, SLCO1B1, RAB4A, RUVBL1, EIF4E2, LIMS2, HMMR, PSPH, FASTKD1, CD5L, FXR1, CCNB1IP1, MYL6B, KIF15, SRPK1, SNHG32, PRC1, RPS6KB1, ORC4, PRMT5, HSD11B1, TAF12, TRRAP, YEATS2, EZH2,
HMGB2, TGS1, FANCI, LPXN, CENPF, MRS2, DGUOK, AK4, ENTREP1, CENPI, CTSF, AIRIM, P4HB, TRIM28, NHP2, LMOD1, CSE1L, RRM1, MRE11, CYP2E1, EIF5B, CHAF1A, CDC20, CTSV, GTF3C3,
PON1, GIMAP5, OXA1L, CDC42EP3, HIVEP2, AR, SVEP1, NCBP2, KDM2A, CCNE1, MAN1C1, BZW2, YWHAZ, EIF3E, ENPEP, KIF11, RARRES2, MIR939, RPL14, LYRM4, BUB1B, CANX, PNO1, ZNHIT3, CREB3L2,
MFAP3L, RPL24, RAD51AP1, LANCL2, SNORA21, MUSTN1, FASTKD4, NUP153, EIF2B4, DOP1B, CDC27, KARS1, RXYLT1, NCAPG2, IL1R1, SNRPD1, ARID3A, MRPS7, CCNB2, ATP6V1H, IPO4, UBA7, MTDH, MMS19, EIF3B,
CSNK2B, KANK2, C8orf33, POLR3D, MYCN, APCS, SINHCAF, CCNF, SSR3, DTYMK, PI4KAP2, EGR1, TCERG1, SOAT2, EEF1D, TUBG1, XRCC5, PRDX4, ILF2, DNMT1, AADAC, GPS1, DBF4, AURKA, DNAJC10,
ZEB1, TIMCC, FKBP1B, MDN1, BLCAP, KNTC1, CDKN3, IARS1, RPL18, DDX18, FOCAD, SNRPB, CKAP5, ZWILCH, CCT2, HSP90AB1, ST3GAL5, HGD, KMT5A, PHB1, SUPT3H, SGCB, TTK, ZCCHC24, U2SURP,
PRMT1, NOLC1, GTF2F1, SLC25A3, ABCA6, ZNF862, GATM, RPL19, KHK, HSF1, ECPAS, KANK3, TRAK1, FMO3, SLCO4C1, TBC1D31, CIZ1, CRELD1, CCT7, PABPC4, RBM12, SNRK, EEF1B2P3, TMA16, RPL22,
MCM3, METTL8, NOL7, ATP6AP1, RPS9, NDC1, RAMP3, RABGGTB, ATN1, C1QBP, CAPRIN1, GABARAPL3, R3HDM1, SSB, AMOTL2, APBB3, GLUL, SEPTIN9, NME1-NME2, PUS7, KPNA2, SMARCC1, MYL12B, ARMC9, HOMER1,
HS2ST1, NOL11, MYLK, AGPAT5, BLNK, LDAH, PAXIP1, ECM1, KIF4A, THOC5, NLE1, CHEK2, DKK3, DTL, NELFE, POP7, NIP7, AATF, IL6ST, HSPA13, CENPN, MKI67, MCM4, SKP2, AGBL5,
RBM4, UGGT2, ENG, HDLBP, CLNS1A, IMPDH2, UBE2C, VSTM4, CSNK2A1, RPL8, MICU1, UPK3A, DDX27, KRT19, OIP5, MRPS33, CDC25C, KLRB1, KDELR1, DDX10, UTP20, LIG1, SLC39A4, ASPM, HSPB6,
CALU, CASP4, PRPF6, SMARCA1, NT5DC2, MIR106B, PTK2, KIF20A, AFM, PLCXD1, FXN, DDX39A, SNU13, RFXANK, COMMD8, TPI1, ODC1, ADIRF, RAB33A, EPRS1, GTPBP4, IMP4, DLST, PTPRB, CCDC88A,
TOMM70, RIMS2, MAD2L1, TRADD, TASP1, P3H4, GFOD1, BCL6, SPON1, ZFR, GCFC2, TMPO, EIF3H, SLCO4A1, SSRP1, SRSF2, AARSD1, SRP72, GPN1, CDCA4, CYC1, PCM1, THG1L, CKS2, TMEM97,
CSRP2, MIS18A, C1QTNF3, MYCBP, PDSS1, UQCRQ, CENPA, DKC1, HSD17B6, NDC80, BUB1, GINS1, SGPL1, TIMM9, GART, PRDX6, IPO5, NTF3, MTA1, PALM2AKAP2, HMGA2, PREB, DCN, ABHD6, IGSF1,
GLDC, YBX1, ABCF2, MAD1L1, NCLN, AGFG1, ATP5MC2, DGKD, CAD, LSM4, P4HTM, LRRC59, TEX2, EIF2S2, TFAP2A, PSMG1, SLC27A5, CPSF6, MRPL15, SMAD7, MYBBP1A, RB1CC1, C7, ALDH3A2, EPCAM,
ADH1B, ARL6IP5, WFDC1, SRSF9, LCK, NBL1, RASGRF1, CNOT6, TTC9, GGCT, DAPK1, CCT6A, NUP93, RFC2, RPL36, TBL2, UBXN8, TOP2A, HJURP, PDCD4, XPO7, TAF1D, HTRA2, GINS2, JPT2,
BIRC5, BUB3, FRY, ALDH18A1, RFC1, RP11-298C3.2, SNED1, NCAPG, CCDC47, COPZ2, SULT1C2, CCT5, ITIH5, TK2, ANXA10, EMCN, SCRIB, C8A, SULT1B1, NAE1, PNKP, HCP5, AQP9, MNAT1, CD81,
RNASEH2A, ZBTB20, ENOPH1, ACKR3, OLA1, NTAQ1, TOMM20, TRIM22, B2M, QARS, VRK1, SNX5, BHLHE40, GRK6, AP1G2, CCNA2, PSMB5, PHB2, CIAO1, FABP3, RPL5, DNAAF5, SYNPO, ASPA, ERGIC3,
HNRNPR, FBL, SUMF2, VDAC2, RPS27L, CHD7, NR1D2, WDR46, FAM216A, RPL37A, RARB, UTP18, TRAP1, FARSA, APOC4, PBK, DLGAP5, SLC6A1, FANCA, PUS1, EIF4A3, RPP40, SAE1, DAZAP1, ANGEL1,
SMC4, PLTP, HUWE1, GLYAT, DNASE1L3, RP11-568A7.1, USP10, LRPPRC, ENY2, DDC, CDKAL1, COL18A1, MRPS18B, LAMA2, MAN1B1, PDE2A, ACSL3, RCC1, ANXA4, PSMF1, POLR3E, SFPQ, SPTBN1, RFC4, POLR2D,
KLHL7, RPS6, SNORD38A, RACK1, DBP, SLC30A1, LRRC1, FAS, MRPS27, EXOSC2, SMARCA4, RPL4, ZC3H15, C1R, MCM10, HMGB3, NME2, CDT1, ABCA2, MLST8, DDX1, IL1RAPL1, RAN, PUDP, BLMH,
SUPT4H1, UQCRB, TAF9, PHYH, CIAPIN1, UQCRH, HMGA1, MYRIP, NOP16, TDP1, EEF1E1, CERS6, RUVBL2, RCAN1, KIF23, BLOC1S1, STK25, WASHC3, HEATR1, RPL11, CYP1A1, PDIA4, DPH5, BORA, KIF18A,
SNORA67, TSC22D1, CDC25A, CD164, RPLP0, ENO1, B9D1, SPDL1, DEPDC5, PHLDA1, ZBTB18, DDOST, MCM2, XRCC6, PFAS, RP13-178D16.2, ECT2, CAMK1D, MAST4, TPGS2, NONO, TPD52L2, CDC6, RPL15, MSH2,
SLC4A4, TRANK1, LSM2, DDX56, LAPTM4B, ATP10A, MMRN2, GABARAPL1, SNTB1, PLIN3, MAP3K14, TJP1, CLIC1, AMD1, MCM7, PTDSS1, PPA1, FBXO5, RPL18A, UTP6, SQLE, PMS1, BSCL2, GAS6, ZNF207,
DMAC2, GMPR2, AHCY, TCEA1, ACLY, TST, ACTR3B, JADE2, ALAS1, MAPKAPK5, GPR171, CDCA8, TSC22D3, SMARCB1, KCNK1, KPNB1, BSG, GINS4, KIF14, NEK2, C1S, GC, COIL, NPM1, ITM2A,
BRCA2, KLRK1, TCAF1, SHB, RPS3, DDX41, SERPING1, PQBP1, CCNB1, AC026271.3, PEA15, HOMER2, CENPQ, AAMP, SLC10A1, MRTO4, KIF22, COG5, WDR77, HDAC2, ZNF696, NCAPD2, CKLF, ATIC, FAT4,
HTRA1, MAZ, CDK1, TRMU, TRIP13, U47924.19, PRKCH, LIG3, MSH6, AP2B1, ACP1, SLC35F5, PPAT, ATP2B1, RPS21, RPL10A, HPD, EIF3M, PACRG, KIAA0930, CAPN2, NAXD, SAP130, PDCD11, PPP1CC,
APEX1, PTPRA, HNRNPA3, ADSL, PAMR1, FKBP10, POLR1C, YBX3, SPAG5, SF3B3, ZSWIM8, TOMM34, COPS5, SEC61G, DNAJC9, CBX3, MPZL1, TSR1, GHR, SLCO1B3, VTI1B, AOX1, VEGFD, SFI1, DAO,
PRMT3, MIF, AC124303.3, DUSP9, PDGFRL, JPT1, LDB2, E2F5, EIF3F, NFKBIA, TPX2, GCSH, BCCIP, RTRAF, SPTLC2, PLXNB2, SNRNP200, TIMELESS, PDIA6, PLK1, CLEC2D, WARS2, EIF4B, RNF126, APRT,
EIF3L, TWNK, ACSL5, CCT4, PARP1, CHCHD2, MYCL, MAP3K5, VARS1, CDK4, IPO7, SF3A1, SLC25A10, SNORA75, CYLD, IGF1, GNL3, RFWD3, NOP56, MEP1A, PLA2G4C, RIOK3, ST13, RRM2, RPL28,
NSD2, OSBPL2, RBX1, NUFIP1, KIF2C, LAMA3, RRS1, UGT2B4, EXOSC4, DCP2, TBC1D2B, KDM1A, CAT, PYGL, THAP4, CHEK1, BOP1, ADH1A, CX3CR1, ADISSP, SRSF1, NUP210, ALDH2, WDR3
